# anaphase-promoting complex-dependent catabolic process

Organism: Rattus norvegicus
Source: Gene Ontology annotations
Aspect: biological process
Evidence codes: IBA biological aspect of ancestor; IEA electronic annotation; ISO sequence orthology; ISS sequence or structural similarity

The chemical reactions and pathways resulting in the breakdown of a protein or peptide by hydrolysis of its peptide bonds, initiated by the covalent attachment of ubiquitin, with ubiquitin-protein ligation catalyzed by the anaphase-promoting complex, and mediated by the proteasome.

Genes annotated directly (15):
- Anapc15 (anaphase promoting complex subunit 15): involved in, ISS; ISO
- Anapc16 (anaphase promoting complex subunit 16): involved in, ISO
- Anapc4 (anaphase promoting complex subunit 4): involved in, IEA; IBA; ISO
- Anapc5 (anaphase-promoting complex subunit 5): involved in, ISS; IBA; ISO
- Cdc16 (cell division cycle 16): involved in, ISO
- Cdc20 (cell division cycle 20): involved in, IBA; IEA; ISO
- Cdc26 (cell division cycle 26): involved in, IEA; ISS; ISO
- Cdc27 (cell division cycle 27): involved in, ISS; IBA; ISO
- Cul3 (cullin 3): acts upstream of or within, ISO
- Ecrg4 (ECRG4 augurin precursor): acts upstream of or within, ISO | involved in, IBA
- Fbxo31 (F-box protein 31): involved in, ISS; ISO
- Fzr1 (fizzy and cell division cycle 20 related 1): involved in, IBA; IEA; ISO
- Npb (neuropeptide B): involved in, IEA
- Ube2c (ubiquitin-conjugating enzyme E2C): involved in, IBA; IEA; ISO
- Ube2s (ubiquitin-conjugating enzyme E2S): involved in, ISS; IEA; ISO

Genes annotated directly: involved in, IEA; ISO (7):
- Anapc1 (anaphase promoting complex subunit 1)
- Anapc10 (anaphase promoting complex subunit 10)
- Anapc11 (anaphase promoting complex subunit 11)
- Anapc13 (anaphase promoting complex subunit 13)
- Anapc2 (anaphase promoting complex subunit 2)
- Anapc7 (anaphase promoting complex subunit 7)
- Cdc23 (cell division cycle 23)

Identifier: GO:0031145
Synonyms: anaphase-promoting complex-dependent proteasomal ubiquitin-dependent protein breakdown; anaphase-promoting complex-dependent proteasomal ubiquitin-dependent protein catabolic process; anaphase-promoting complex-dependent proteasomal ubiquitin-dependent protein catabolism; anaphase-promoting complex-dependent proteasomal ubiquitin-dependent protein degradation; APC-dependent proteasomal ubiquitin-dependent protein catabolic process; APC-dependent proteasomal ubiquitin-dependent protein catabolism
Parent terms: is a proteasome-mediated ubiquitin-dependent protein catabolic process
